# POLR2AphosphoS5 SK-N-SH hg19

Organism: Homo sapiens
Source: Enrichr library ENCODE TF ChIP-seq 2015
Set type: target genes near binding peaks of a transcription factor in ChIP experiments
Resource: http://genome.ucsc.edu/ENCODE/downloads.html

Genes (1331):
ABHD18, ZSCAN23, ATP6V1E1, STRAP, TMEM141, TMEM102, GTF2B, SPEN, LYAR, PTPRJ, NOA1, CIAO2B, GLIPR2, ZNF177, MRM2, CMTR1, BTBD10, UEVLD, ZSCAN9, TOR1AIP2, PPIC, RPUSD3, SLC38A6, OTUD7B, LIG4,
PAG1, TRAFD1, MAML2, ZNF202, COL6A2, LOC100507634, ALKBH3, AURKB, FADD, MRE11, CLIP2, KRAS, TBP, FAM241B, NAT9, FKBP1A, ZNF586, GNPDA2, OGG1, SC5D, EXOSC6, SKIC3, H1-10-AS1, ULBP3, PIGL,
IFNAR1, EEF1AKMT2, OGFRL1, LOC339803, SMDT1, CSTPP1, TWF2, VWA5A, BCKDK, KIF23, INPP5E, ATP5PO, RORB, GEMIN7, YTHDC1, PMPCB, TTC23L, KDM2A, LRP11, TSR3, DNASE2, NAXD, UBL5, NECAP1, SAT1,
ZNF628, FYRD1, GPRASP3, RTL8B, ACO2, GTF2A2, EID1, ATP6V0E1, VAT1L, PPID, EXOC2, LOC728392, ARHGAP12, TOR1B, TRADD, FANCM, ZNF556, EIF3M, EMG1, PLAAT3, PDLIM5, RPTOR, COA1, IL4I1, TRIM4,
ZNF585B, ACSF3, POMP, ISG15, MAP3K7, ITCH, CEBPG, RNF7, DHX15, ATOX1, TFPI2, RARS2, LMTK2, CHRNA5, NUFIP1, IL17RC, UMPS, MOCS2, COX4I1, CDC42SE1, PRPF38A, LRRC58, SYNM, USP4, MAPK6,
COMMD2, TBC1D19, DDX27, PI4K2B, MRFAP1L1, TRMT1, CBR1, ACADSB, IRAK4, PLEKHM3, FAM120AOS, RNF166, EMC3, ZNF239, PLRG1, BTD, CCDC40, TMEM25, ZNF417, CHPF, AIRIM, MTDH, NAA25, PSMA6, TMEM185B,
TMEM51, SIKE1, MIR210HG, UBA52, PAN3-AS1, ZNF124, CC2D2B, GSTM4, UTP14A, FOXO3, PALB2, ZDHHC3, RIOX2, PDE7B, MRS2, MRPL49, CTSC, SERINC3, EIF2B3, PBK, ZNF629, PTCD3, TSFM, TIFA, KDELR2,
STK24, ERLEC1, LOC100286844, PCGF6, AUH, VPS53, TCTN1, BBC3, LOC728407, DNM1P46, ZNF526, ESRRA, QRSL1, IFFO1, SLC2A8, AHCYL1, STOX2, FPGT, EIF3CL, CSRNP1, TGDS, NELFB, MBIP, CAMLG, SNX24,
RAB12, PIGT, LOC652276, SYNPO2, PDE6D, SCAMP5, TRMT6, PEX26, NAALAD2, ARPC4, PYGL, CEP104, PIM1, PGGHG, STAT1, NR4A3, COPE, SMU1, ZNF416, CALCRL, IQCB1, NDFIP1, BRMS1, TRAPPC6B, GEMIN5,
TECPR2, MNAT1, RHOT2, RB1CC1, TACO1, FAM43A, MAGED1, DCAF5, MRPS31, GSN, BRPF1, ABHD17C, PRDM1, TBC1D15, TMEM14A, WDR20, FXYD5, WDR54, KLF5, TTF1, CANT1, GPCPD1, FAM111B, UBE2G1, ACP2,
ZNF354B, ERMP1, LONP2, C1orf52, DDX52, TEX30, TTC21A, CTDP1, PUSL1, MANBA, RNASEH2A, SP1, THAP9, HSPA4L, RIT1, NOC3L, C1QBP, GABRE, CC2D2A, PDCD7, HMOX1, RALGAPA1, FBXO28, NPAS2, ZNF611,
ZNF878, SNURF, SMYD4, S1PR3, COX18, SAMD9, KLHDC4, PIGH, ZNF625-ZNF20, RPP30, LOC100287765, SPSB1, GABARAPL2, KCNN3, GK5, ATP5MC3, SREK1, LOC283922, TMED7-TICAM2, RBBP9, UBA1, KMT5C, IRAK2, FAM222B, ERGIC1,
ZFX, FAIM, CUL2, PLCD4, CLCN7, WASHC5, KPNA6, B4GALT7, G3BP2, ZFP41, LOC728819, RASA2, AIMP2, MAGEH1, SLC25A25, NCOA4, TAF11, PTGR2, DIS3L2, USP46, VEGFA, FMN2, DNASE1L1, ZNF625, TESK2,
LOC100507250, STARD3NL, CNNM3, SAR1B, SNORA8, CDC50A, CATSPERE, MRPL35, CENPK, RPSA2, BTBD1, MED1, TPK1, RPL23AP7, DDX24, NIT2, LOC100287015, ZNF23, IDUA, UBE2W, PGAM1, MPI, PRMT6, RANBP6, NUDT1,
PRPF3, RBM14, SKIL, POGLUT3, ZNF266, ETNK1, LSM6, WDR76, AK9, TIMP2, PVR, FAM86HP, ATP10D, ZFYVE27, RAB22A, ZDHHC1, LOC84856, HIGD1A, KHSRP, JUP, TMEM243, NRBF2, CCDC51, POFUT3, HPF1,
PLPP6, COPS9, BUB1B, ZNF615, FKBP1A-SDCBP2, EXTL1, SLC7A8, DGCR8, BCL2L2, OSBPL8, EP400, ZNF610, MRPL50, SUN1, TAF1A, SPTLC1, PLD2, PIGY, DNAJC11, ABCD1, TMCO6, FAXC, TSEN2, RPS24, LNPK,
FCF1, CDK5RAP1, NEFM, LOC100302640, PIGG, DISP3, ARMCX6, MAP7D1, FASTKD5, LRRIQ3, ERCC4, BCAT2, C8orf48, HSD17B10, PNPT1, NAGPA, YIPF5, ABTB2, ATG4D, ZNF490, VDAC3, LIN52, ZNF763, G2E3, C14orf39,
PIK3R4, IARS1, SMAP1, C1QL4, GNL3, MRPL19, SLC12A6, MAX, LOC100130522, PHB2, PTPN18, CDKL5, RP9, RIF1, RTCA, COPS2, LOC100270804, PPP1R8, LOC100507240, GORAB, MAST3, UTP20, NFKBIA, SLIRP, AEBP2,
MTHFSD, NOC4L, AGBL2, ZNF770, GPAM, MBTPS2, CDIP1, ZSCAN2, MCMDC2, PCNX2, GET1, POLD3, M6PR, ZNF180, NARF, DLD, INPP5J, AARSD1, KLHL18, CCSER2, CSK, NDUFA7, COPB1, TFRC, IDE,
NOP14, EIF2B1, RNF185, EIF3L, ZBTB18, TEX10, ZNF675, JMJD1C, RRM1, PHAX, VTA1, EFR3A, NINJ1, ZNF101, EIF3E, BAK1, LOC401164, DAND5, NUP85, URGCP, GDPD1, SUCLA2, ZNF780B, SLC36A1, PCYOX1,
RLIM, SENP6, CD47, PRMT7, TMEM67, FBL, PPA1, IRF2BP1, FBXL6, RPS6KA4, HMGXB4, ATP6V0E2, AGFG2, MED12, ZCCHC9, SIK2, ZNF169, AXIN1, ZNF578, TUBE1, USP18, MRPL38, UBAP1, ZNF552, ARF3,
GDAP2, RNF10, BRF2, MAD2L1BP, MGRN1, CNIH4, DNAJC19, FBXW11, MAGEA2, BBS1, PIGK, VPS33B, SLC11A2, RCE1, RFC1, MIR3126, FEM1A, LOC100505549, CD81, SLITRK6, PET117, CINP, MRPS27, ZNF45, EFHD2,
EMC8, FASTKD4, GALT, LOC257396, ADGRV1, ZNF577, TK1, NOD1, RNF11, KRR1, GNPNAT1, NCOR1, ZNF282, DRG2, FAM218A, AGPS, CDKAL1, ZNF271P, ZNF461, KBTBD8, STAG3L4, SLC29A3, YKT6, LEMD3, ENTR1,
ARFRP1, RTL8C, ZNF572, PGGT1B, TBC1D20, DCP1A, WASHC4, TCHP, TFAP4, TTPAL, UGGT2, SNRPB2, AQR, RPAP2, MRPL55, PRPF18, MAVS, MSTO1, ITPA, FCHSD1, SNX14, FAM114A2, CEMIP, SMS, LOC554206,
C9orf43, ZNF837, OTUD6B, LOC92249, GTF2F2, PAPOLG, ACAD10, TBXAS1, GLMP, SLC25A46, APTX, NOM1, CRBN, DDX47, DDHD2, EFNA4, JAGN1, SLC9A3-OT1, SLC30A9, AGO1, KLHL24, ZNF148, SIRAL1, MINDY3, ACTR5,
DUSP3, ANKRD13C-DT, HES1, DGCR6L, BRD3OS, UQCRFS1, EEPD1, LOC100507564, SMARCD3, FAM204A, NES, DGAT1, C5orf34, CES2, ZNF75A, PRKAB1, FNDC3B, SPG7, ERRFI1, ZMAT3, CTDSPL2, HEATR5A, CDKN1C, CREB3L1, ZNF275,
ANKRD40, UBR1, ABHD1, GTF2H1, ARID5A, SLC20A2, TWIST2, ITPRIPL1, ZNF334, AREL1, MRPL30, FRAT1, RBM14-RBM4, NME5, MAFG-AS1, ZNF138, NOL10, DHRS1, LOC253039, UBE4A, CRK, POLR1C, SYNE2, MED25, CAPZA2,
TCEAL8, ECHS1, ZNF233, ADPRS, APMAP, CFAP97, XPO6, AK1, CCDC24, SLC22A5, ZYG11B, GPATCH11, NSMCE1, RBM22, INTS3, STEAP1, GPATCH3, MTERF4, ZNF701, HOXD9, NIF3L1, NSMCE3, CHCHD2, LGALS8-AS1, NDUFAF6,
PNP, GCDH, PPP1R7, ETFA, LOC100505894, FAHD1, IRS2, TCEA1, E2F4, KLHL21, MAGEA6, MANSC1, FBXL8, EAPP, NEK9, EMP1, GXYLT1, PSEN1, ZNF473, ADAT2, METTL5, IFT56, SYNJ2BP-COX16, GDF15, TPRKB,
R3HCC1, RASD1, DOK1, NDUFS6, OLA1, GUF1, ANXA5, H1-10, GATD1, FBXO43, AGPAT4, CCDC9, ACOX3, DCUN1D5, ATP1A1-AS1, SDHA, YTHDC2, NAF1, SPRYD4, EIF3C, ZCRB1, MRPL47, ABRAXAS2, HINT1, DHDDS,
LYSET, GALNT2, PEX11A, MIR10A, INTS1, TAPT1-AS1, RGPD5, SNRPA1, ATR, HAUS5, CTNNB1, TTC31, SLC4A8, YIPF3, COA7, SFI1, SNU13, TRIM62, DIMT1, MRPL3, UBE2G2, ZNF765, BET1, TXNRD2, SUMO3,
PEX11G, PTMA, LOC284408, MIR4515, CFAP36, NAA16, ATP9B, BIN3, SP100, NSUN5, SYNJ2BP, LOC100130581, ZNF256, QTRT1, ALG10B, MIR3928, LOC100859930, ARL8A, FSAF1, THOC2, JUNB, SELENOT, CACNB1, PKN3, TRMT5,
CCDC66, NPTX2, LOC100506866, TRIB1, MIR1281, MECR, CLIP3, CPSF6, MRPL22, HTT, PIH1D1, RTL6, LURAP1L, RBL2, BTN2A1, PIK3C3, CCDC127, DFFA, ZBTB17, PSMC1, FAU, UBXN2B, RAF1, SRSF9, NLRX1,
AK8, PHKG1, EFNB3, POGZ, RIOX1, RNF8, ANKRD26, METTL25, SIN3B, FAM117A, RPAP3, CEP295, TRMT10C, ARL4D, ARHGEF39, BTBD2, ZC3H13, TET1, LOC100506394, MED8, DDX19B, SPIN2B, HAS3, NCAPH2, IFNGR1,
ARMCX4, EDC3, ZSWIM2, JAG1, RASSF5, GNPTG, DBT, SMARCD1, DYNLT1, VPS13D, RAB3GAP2, COL18A1, CYB5D2, CALM1, SSR1, CYBRD1, INTS6L, ABHD17A, QPRT, SPIN3, ZNF286A, CAMTA2, FH, MED9, UBE2D1,
RABL2B, ZNRF2, RDM1, NECAP2, TRNP1, EPHX1, KIF5A, TPCN1, TUFT1, PIAS2, LDLR, PDIA6, XRRA1, COX5A, DCTN5, TRIM38, SLC25A12, LRRCC1, CDPF1, LOC100134868, UCK1, DHX38, SNX19, ZNF836, PMPCA,
KITLG, IRAK1, MOAP1, MUL1, MRPL20, ADAR, MAGEA3, TCTA, LSM7, EPHB2, TJAP1, ZNF622, IFI44, TCAIM, SEC22B, GCC1, NDUFB8, KCTD18, LOC100507410, SRSF11, PSMD12, MIGA1, ZNF207, TRIT1, NSMCE2,
RTL8A, PCDH10, MED31, ZNF486, DPH1, FAXDC2, ZNF707, LINC00028, ZNF582, HPS3, CREB1, NBAS, LRCH3, ATL3, AGL, HSF2BP, GLOD4, MID1IP1, MESD, ABCB7, TRIM21, NEK2, TIPIN, HDAC3, AGGF1,
ZNF800, RFXAP, EDEM2, DCUN1D1, MRPL39, FAM110B, FIG4, NR1H2, ZPR1, ZNF773, CAGE1, RAB5A, FBXO4, MSX2, ACSL3, CRLF3, DNAJC28, NPHP1, NKAPP1, TMEM135, DRC4, SNX6, TUBB2A, NLN, LRRC40,
PDZRN3, RND3, SNX18, ARL13B, ZNF703, SEC23IP, WDR18, CDK6, PI4KAP2, EIF2D, TUBG2, LRRC4C, WDR53, SLU7, CAMK1G, IFITM2, CAMK1D, TRIM16L, CCDC57, ANK2, UBE2D4, LOC728613, LOC148709, FBXW10B, MED18,
MED11, ZNF205, PLEKHG3, NUBPL, EGR1, KXD1, TMED7, LOC100128164, ALAS1, CHCHD1, PTENP1, SMYD3, UBA3, TMEM50A, EGFR, MPV17L2, GSAP, CSPP1, RUFY3, LHPP, ZNF229, ZNF784, EPHA2, CCNJL, EIF4G3,
BYSL, ZNF776, XTBD1, INA, TUBGCP4, FOXO1, CNBP, FAF1, ZNF761, CEP131, FIGNL1, ZNF426, SMG5, TBC1D31, IFTAP, MRPS34, SHKBP1, TAF13, ZNF175, SPPL2B, PSMA4, IFT25, CYRIB, SNX1, ALKBH2,
ZNF626, EXOSC7, APBB3, MARCHF8, PGRMC1, NDUFB6, RAB4A, TMED9, ITGBL1, POLR3F, RFT1, CST3, NUP43, ZNF576, GADD45G, LOC100289341, NDUFA1, CD46, RHOBTB3, PLXNA3, TBC1D16, ZNF212, STX18, CCDC152, BCL2L2-PABPN1,
NID2, CFAP70, COMMD1, CDC42EP5, TMEM177, GPHRB, ZNF492, LOC344595, STEEP1, PCDHGB7, THSD1P1, ZNF431, COX8A, SECISBP2L, H2BC8, GPX8, STX5, NUBP2, INTS12, EIF2AK1, SLC7A6OS, UHRF2, DROSHA, LSM14B, NPHP3-AS1,
TGS1, ZNF669, ZNF709, CASTOR3P, NEIL2, METAP1D, LOC654342, LTO1, NUP133, HMGB3, B3GNT9, ZNF324B, RALGPS2, MCAT, ZNF273, MAGED2, PPIL4, P3H1, MX1, RNU5D-1, ZNF350, PSMD11, COA6, LOC728323, ZC3H7B,
PEX14, ALG8, HIF1AN, TOP3B, ISCA2, PCCA, SKP2, NUDT9, RFC3, TICAM1, RNF168, HM13, ZNF593, SELENOS, SOX13, OGFOD3, TBX20, WDR31, CSNK1G3, FPGT-TNNI3K, ZNF551, TRPC4AP, ZBTB49, LINC00221, HEATR1,
STK16, PARG, USB1, PAQR3, SMIM8, SYS1-DBNDD2, LOC100288069, PPIF, SDHAF4, PGBD1, SLC52A2, TMEM161B, NECAB3, ANAPC1, RRN3, CHMP1B, ACAT1, MRM3, KIAA1586, RIDA, PBRM1, SLC35B3, ATG14, MIR2110, GNB1L,
RUNDC1, CHD8, SMG8, CYB5R4, SLC40A1, FAM131A, TPP1, LOC145783, HMG20B, ARMCX3, ALPK1, LOC147804, SLC25A16, APOOL, BLTP3A, PTPN9, DBF4B, PSD3, TTC1, FAM220A, RASL10B, IFT43, NRARP, VAMP3, C5orf15,
BEX4, RIN3, CDADC1, ALDH2, ZNF493, ZNF510, NGDN, ZC3HAV1L, METAP2, QNG1, FNIP1, DZIP1, ASCC3, GAS2L3, WDR35, EZR, MMP2, FRMD8, BASP1, SNRPF, MCPH1, TMEM106B, CDC25A, SMOX, FUNDC1,
MRPL58, GNPAT, KIF9, IMPACT, CWF19L1, ERMARD, TCEAL4, BDNF-AS, RPPH1, KRABD4, GON4L, USP39, SLC35G1, SLC67A2, POLR2G, TAF2, LOC100131234, LRRC14, SF3B5, TDP2, OCRL, GORASP1, USP10, SORD, ZNF491,
DIAPH3, POLR1H, NPC1, ZNF90, MRTFA, COX16, CENPW, RTRAF, ALKBH8, PIAS4, GPS1, UBE2V1, SLFN5, ZC3H8, RNU5E-1, VSIG10, TPST1, SYCP2L, COX6B1, SPATA7, RAB3D, WASHC2C, TIGD7, MBTPS1, ZNF333,
WFDC3, VCF1, LOC550643, SKP1, TOR3A, UBL7, RWDD2B, ANO8, IBA57, EPHB3, TBC1D9B, LDAF1, TRO, TYSND1, EXOSC3, KBTBD6, ACOT9, STARD3, MTERF2, NKIRAS2, POLE3, PRPSAP2, CDC45, GALE, ZNF445,
PARN, MEA1, EPG5, MERTK, L3MBTL2, LRATD1, MYSM1, ZNF619, SDHAP3, DICER1-AS1, E2F1, UBOX5, MDM4, FOXRED2, RBM45, ERLIN1, ALG5, MAGOH, OAT, INTS5, PSMD6, AGFG1, NDUFAF1, PPIE, MAP3K13,
LOC441666, RSL1D1, SULT1B1, RNF149, TMEM53, ZNF252P
